# intellectual developmental disorder, autosomal dominant 44, with microcephaly

Organism: Homo sapiens
Source: GenCC gene-disease validity submissions

Genes (1):
- TRIO (trio Rho guanine nucleotide exchange factor): strong (autosomal dominant, Ambry Genetics); strong (autosomal dominant, Labcorp Genetics (formerly Invitae)) PMID:26721934 PMID:27418539; supportive (autosomal dominant, Orphanet) PMID:26721934; strong (autosomal dominant, PanelApp Australia) PMID:26721934 PMID:32109419

Identifier: MONDO:0014892
